Disease: familial idiopathic steroid-resistant nephrotic syndrome
Species: Homo sapiens
Database: GenCC gene-disease validity submissions
Identifier: MONDO:0019006

Genes (32):
- ACTN4 (actinin alpha 4): supportive (autosomal dominant, Orphanet) PMID:10700177
- ANKFY1 (ankyrin repeat and FYVE domain containing 1): supportive (autosomal dominant, Orphanet) PMID:29959197
- ANLN (anillin, actin binding protein): supportive (autosomal dominant, Orphanet) PMID:24676636
- ARHGAP24 (Rho GTPase activating protein 24): supportive (autosomal dominant, Orphanet) PMID:21911940
- ARHGDIA (Rho GDP dissociation inhibitor alpha): supportive (autosomal dominant, Orphanet) PMID:23434736
- AVIL (advillin): supportive (autosomal dominant, Orphanet) PMID:29058690
- CD2AP (CD2 associated protein): supportive (autosomal dominant, Orphanet) PMID:17713465
- COQ8B (coenzyme Q8B): supportive (autosomal dominant, Orphanet) PMID:24270420
- CRB2 (crumbs cell polarity complex component 2): supportive (autosomal dominant, Orphanet) PMID:25557779
- DAAM2 (dishevelled associated activator of morphogenesis 2): supportive (autosomal dominant, Orphanet) PMID:33232676
- EMP2 (epithelial membrane protein 2): supportive (autosomal dominant, Orphanet) PMID:24814193
- GAPVD1 (GTPase activating protein and VPS9 domains 1): supportive (autosomal dominant, Orphanet) PMID:29959197
- INF2 (inverted formin 2): supportive (autosomal dominant, Orphanet) PMID:20023659
- KANK2 (KN motif and ankyrin repeat domains 2): supportive (autosomal dominant, Orphanet) PMID:25961457
- LAMA5 (laminin subunit alpha 5): supportive (autosomal dominant, Orphanet) PMID:29534211
- MAGI2 (membrane associated guanylate kinase, WW and PDZ domain containing 2): supportive (autosomal dominant, Orphanet) PMID:29773874
- MYO1E (myosin IE): supportive (autosomal dominant, Orphanet) PMID:21756023
- NPHS1 (NPHS1 adhesion molecule, nephrin): supportive (autosomal dominant, Orphanet) PMID:11854170 PMID:18614772
- NPHS2 (NPHS2 stomatin family member, podocin): supportive (autosomal dominant, Orphanet) PMID:11805166
- NUP107 (nucleoporin 107): supportive (autosomal dominant, Orphanet) PMID:26411495
- NUP133 (nucleoporin 133): supportive (autosomal dominant, Orphanet) PMID:30179222
- NUP160 (nucleoporin 160): supportive (autosomal dominant, Orphanet) PMID:30179222
- NUP205 (nucleoporin 205): supportive (autosomal dominant, Orphanet) PMID:26878725
- NUP37 (nucleoporin 37): supportive (autosomal dominant, Orphanet) PMID:30179222
- NUP85 (nucleoporin 85): supportive (autosomal dominant, Orphanet) PMID:30179222
- NUP93 (nucleoporin 93): supportive (autosomal dominant, Orphanet) PMID:26878725
- PAX2 (paired box 2): supportive (autosomal dominant, Orphanet) PMID:24676634
- PLCE1 (phospholipase C epsilon 1): supportive (autosomal dominant, Orphanet) PMID:20591883
- PTPRO (protein tyrosine phosphatase receptor type O): supportive (autosomal dominant, Orphanet) PMID:21722858
- TBC1D8B (TBC1 domain family member 8B): supportive (autosomal dominant, Orphanet) PMID:30661770
- TRPC6 (transient receptor potential cation channel subfamily C member 6): supportive (autosomal dominant, Orphanet) PMID:15879175 PMID:15924139
- WT1 (WT1 transcription factor): supportive (autosomal dominant, Orphanet) PMID:20150449
